# Rh isoimmunization

Organism: Mus musculus
Source: Alliance of Genome Resources disease annotations
Evidence codes: IEA electronic annotation

Associated genes (1):
- Rhd (Rh blood group, D antigen): implicated via orthology, IEA based on RHD (Hsa)

Identifier: DOID:4175
Synonyms: maternal alloimmunization; pregnancy induced alloimmunization; Rh incompatibility affecting management of mother
Parent terms: is a blood group incompatibility; is a hematopoietic system disease
